lung growth
Rattus norvegicus, Gene Ontology annotations

The increase in size or mass of a lung. In all air-breathing vertebrates the lungs are developed from the ventral wall of the oesophagus as a pouch which divides into two sacs. In amphibians and many reptiles the lungs retain very nearly this primitive sac-like character, but in the higher forms the connection with the esophagus becomes elongated into the windpipe and the inner walls of the sacs become more and more divided, until, in the mammals, the air spaces become minutely divided into tubes ending in small air cells, in the walls of which the blood circulates in a fine network of capillaries. In mammals the lungs are more or less divided into lobes, and each lung occupies a separate cavity in the thorax.

Identifier: GO:0060437
Parent terms: is a organ growth; part of lung development
Child terms with annotated genes: secretion by lung epithelial cell involved in lung growth (3)
Aspect: biological process
Evidence codes: IEA electronic annotation; IEP expression pattern; IMP mutant phenotype; ISO sequence orthology

Genes annotated directly (5):
- Ggcx (gamma-glutamyl carboxylase): involved in, IEP PMID:2717270
- Pdgfra (platelet derived growth factor receptor alpha): involved in, IMP PMID:8879189; IEA
- Pdgfrb (platelet derived growth factor receptor beta): involved in, IMP PMID:8879189; IEA
- Rspo2 (R-spondin 2): acts upstream of or within, ISO
- Spry2 (sprouty RTK signaling antagonist 2): acts upstream of or within, ISO

Further genes annotated to more specific terms (3):
Fgf7, Tmem38b, Fgf10
